Relations of Homo sapiens APEX2 in MSigDB transcription factor motif sets, through Pathway Commons

APEX2 has its expression controlled by AR; CEBPD; ESRRA; HOXA4; PITX2; RORA.